Organism: Escherichia coli K-12
Source: Gene Ontology annotations
Aspect: biological process
Evidence codes: IEA electronic annotation; NAS non-traceable author statement

Genes annotated directly (5):
- appB (cytochrome bd-II subunit 2): involved in, IEA
- appC (cytochrome bd-II subunit 1): involved in, IEA
- cydA (cytochrome bd-I subunit 1): involved in, NAS PMID:23749980; IEA
- cydB (cytochrome bd-I subunit 2): involved in, NAS PMID:23749980; IEA
- cydX (cytochrome bd-I accessory subunit CydX): involved in, NAS PMID:23749980; IEA

Complexes and other annotated entities (1):
- Cytochrome bd-I ubiquinol oxidase complex: involved in, NAS PMID:23749980

Further genes annotated to more specific terms (17):
- cyoA (cytochrome bo3 subunit 2)
- cyoB (cytochrome bo3 subunit 1)
- cyoC (cytochrome bo3 subunit 3)
- cyoD (cytochrome bo3 subunit 4)
- hycC (hydrogenase 3 membrane subunit HycC)
- hyfB (hydrogenase 4 component B)
- hyfD (hydrogenase 4 component D)
- ndh (NADH:quinone oxidoreductase II)
- nuoG (NADH:quinone oxidoreductase subunit G)
- nuoK (NADH:quinone oxidoreductase subunit K)
- nuoL (NADH:quinone oxidoreductase subunit L)
- nuoM (NADH:quinone oxidoreductase subunit M)
- nuoN (NADH:quinone oxidoreductase subunit N)
- sdhA (succinate:quinone oxidoreductase, FAD binding protein)
- sdhB (succinate:quinone oxidoreductase,)
- sdhC (succinate:quinone oxidoreductase, membrane protein SdhC)
- sdhD (succinate:quinone oxidoreductase, membrane protein SdhD)

GO term: oxidative phosphorylation
The phosphorylation of ADP to ATP that accompanies the oxidation of a metabolite through the operation of the respiratory chain. Oxidation of compounds establishes a proton gradient across the membrane, providing the energy for ATP synthesis.
Identifier: GO:0006119
Synonyms: respiratory-chain phosphorylation
Parent terms: is a aerobic respiration
Child terms with annotated genes: aerobic electron transport chain (14); ATP synthesis coupled electron transport (9)
